# Wasf2

Organism: Mus musculus
Source: miEAA, NPInter mature

microRNAs (5):
mmu-miR-6349 mmu-miR-1a-3p mmu-miR-6382 mmu-miR-206-3p mmu-miR-296-3p
